# High mobility group box domain

Organism: Homo sapiens
Source: Harmonizome dataset InterPro Predicted Protein Domain Annotations
Set type: protein domain
Association: protein-protein domain associations by sequence similarity to domain signatures
Measurement: association by computational motif search

Genes (54):
BBX, CCDC124, CHD3, CIC, HBP1, HMG20A, HMG20B, HMGB1, HMGB2, HMGB3, HMGB4, HMGXB3, HMGXB4, KMT2C, KMT2D, LEF1, MAEL, NSD2, PBRM1, PMS1, SMARCE1, SOX1, SOX10, SOX11, SOX12,
SOX13, SOX14, SOX15, SOX17, SOX18, SOX2, SOX21, SOX3, SOX30, SOX4, SOX5, SOX6, SOX7, SOX8, SOX9, SP100, SRY, SSRP1, TCF7, TCF7L1, TCF7L2, TFAM, TOX, TOX2, TOX3,
TOX4, UBTF, UBTFL1, WDHD1

Link: https://www.ebi.ac.uk/interpro/entry/IPR009071
